Gene list: PMC7280204 F8
Species: Homo sapiens
Database: Enrichr library PFOCR Pathways 2023
Study: PMC7280204
Set type: genes read from a pathway figure of a published paper
Resource: https://pfocr.wikipathways.org/

Genes (11):
MMP14, PGF, PTGER4, SMAD3, FRAT1, SMAD2, SRC, PTGER2, SOST, MMP13, CTSK
